DLD
Homo sapiens, miEAA, miRTarBase mature

microRNAs (2):
- hsa-miR-16-5p
- hsa-miR-99a-5p
